Apostichopus japonicus: curated Gene Ontology annotations
Source: UniProt-GOA
Evidence codes: IDA direct assay; ISS sequence or structural similarity

plasma membrane (cellular component, GO:0005886)
- RAC1 (Ras-related protein Rac1): located in, ISS

defense response to Gram-negative bacterium (biological process, GO:0050829)
- RAC1: involved in, IDA PMID:28844967

innate immune response (biological process, GO:0045087)
- RAC1: involved in, IDA PMID:28844967
